TBX15 (T-box transcription factor 15)
Homo sapiens, ChEA3 tissue library, other lower GI

Content: genes co-expressed with the factor in samples of this tissue

Co-expressed genes (300):
IGLON5, PITX1, PLPPR3, RP11-350D17.3, GNAI2P1, SNRPGP8, MSNP1, SSXP10, RP11-481K9.4, CHCHD3P1, LCN9, ANGPTL6, CFL1P4, PABPC1P10, RP11-305L7.5, NUTM2F, TUBB8P6, GRIK5, MEX3D, CTB-60B18.23, NTN1, LA16C-3G11.7, RP11-467N20.7, FZD8, FOXF2,
RP11-759L5.2, NFIX, ANKRD63, RAP1BP1, CLIC1P1, AC005014.5, SSTR5, RP11-77P16.1, RP11-396C23.3, PRR13P4, HLA-DRB8, FOXO6, RHBDF1P1, DYNLL1P3, SSX4, SSX4B, C1QL1, AC009502.1, ATP5MC2P1, HTRA3, PHF2P2, GDF10, PKMP2, KCNH2, AMH,
TUBB4BP7, WASF4P, SAR1AP1, SLC25A5P8, GDNF, DPP3P1, RP11-451J24.1, RP11-147K6.2, RAB1C, RP11-615I2.3, SDC4P, COL4A6, GPR142, RP11-524L6.2, FLT1P1, FEV, RPS15AP9, HNRNPA3P16, RP13-75G22.1, RP11-815J4.5, RP11-286H14.4, C1DP2, RPL7P5, NTN3, CCKBR,
CAP1P2, RP11-166J22.1, RP11-241F15.9, CTA-714B7.4, TSPAN7, AC017079.3, COL2A1, VDAC1P10, RPS7P6, PES1P2, SORCS2, GPR119, FTH1P5, MRPL2P1, RPL7P3, SCN4B, BTF3P9, RP6-29D12.3, RP11-28P17.3, EMILIN1, CCT4P1, RP11-672L10.5, AC114755.4, FNDC1, JPH2,
PA2G4P1, FCF1P4, FXYD6P1, NECTIN1, BTBD17, CYP4F27P, INSM1, CTD-2122P11.1, HNRNPH1P3, TRIL, PGAM1P2, CHGA, HNRNPA1P18, SHC1P1, RP11-261B23.1, CTD-2501O3.2, SLC25A5P5, EEF1A1P15, CTD-2620I22.2, RPLP0P11, ARL2BPP2, NUCLEOLINP2, HINT1P2, RPL36AP6, RPS15AP25,
ITGB1P1, RPSAP23, DACT1, RP11-355K23B.1, PCDHGB4, GNG8, LAPTM4BP1, RP3-426I6.2, RP11-555H23.1, HS6ST1P1, FOXP4, RP11-329A14.2, NRARP, ZNRF2P1, IGDCC4, RP11-92C4.4, COX5BP1, PKD1P5, GYG2, AC234582.1, RP11-334L9.1, AC108039.1, PFN1P11, PCDHGB6, TMEM238,
CYCSP42, RP11-429H5.1, ENTR1P2, PNMA1, AP000593.5, RP5-836E8.1, PPIL1P1, RP11-39C10.1, H1-10, KANK4, RP11-958J22.2, MN1, FOXF1, COL13A1, RP3-406A7.1, RP11-543B16.2, EEF1A1P27, AC006445.6, SNRPCP8, RBBP7, RP11-342M1.7, RP11-76H14.5, LLPAC-136A2.1, SFRP2, SPEG,
RP5-1022E24.6, RP11-416L21.2, BMP4, EN1, RP11-344E13.1, PRKAR1AP1, NECAP1P1, PYY, TCF21, RPS23P7, ST13P18, SKI, ABCB10P4, WIF1, HMGA1P6, FRZB, LRRC4B, THRA, RPL17P51, RP11-434H6.2, RP4-724P12.1, COL8A2, EFNB1, RP11-322A17.1, TNRC18,
NDUFB9P2, FTH1P2, DHRS7C, ZFPM1, ITM2C, FZD7, PTPRN2, CAPN6, CLIC6, ZFTA, COL9A3, FZD1, TBCAP1, TACR2, GPC4, MAB21L2, TECRP2, API5P1, RP11-129H15.4, RP11-144G6.13, HSPB7, ADGRL1, CASR, PPY, SOX9,
ASS1P6, ADGRB2, PCDHA14, RP5-837J1.1, CEBPA, AC004920.2, SMTN, ELN, RP11-438O11.1, RP11-716A19.3, VSTM2L, PCP4, BAHCC1, FOXD2, NCAM1, CACNA2D2, RP11-543E8.2, WDR82P2, IGF2, RPSAP31, RAVER1, LTBP3, MYL9, RP4-803A2.1, MPP2,
RANP6, MDFI, LTBP4, RP11-293I14.2, CPE, KLK15, RP11-136G2.1, CCNQP2, OLA1P1, WSCD2, RP11-350J20.9, SLC25A5P4, AC099535.4, RASD2, RHOJ, CLEC2L, COL9A1, CRYBA2, YWHAQP7, ITLN1, VSTM2A, BARX1, NCS1, CHGB, EEF1A1P10,
SDC3, MTSS2, COL16A1, PCSK1N, FHL1, HSPA8P14, COLEC12, DLK1, PAX4, ATP5F1BP1, ASB2, RPSAP28, JPH4, FOXA1, PIK3R2, NACC2, NEURL1B, ZCCHC3, BIN2P2, EPB41L1, HSPD1P2, GPC3, GRIK4, DMPK, SPNS2
